# autosomal dominant nonsyndromic deafness 4A

Organism: Homo sapiens
Source: Rat Genome Database disease ontology annotations
Evidence codes: IAGP association of genotype and phenotype; ISS sequence or structural similarity

An autosomal dominant nonsyndromic deafness that is characterized by postlingual onset with flat or gently sloping hearing audioprofiles and has material basis in mutation in the MYH14 gene on chromosome 19q13.33.

Genes annotated directly (2):
- MYH14 (myosin heavy chain 14): IAGP from ClinVar; IAGP from OMIM; IAGP from ClinVar PMID:15015131; 5 more
- CEACAM16 (CEA cell adhesion molecule 16, tectorial membrane component): ISS from MouseDO

Identifier: DOID:0110573
Synonyms: autosomal dominant deafness 4A; AUTOSOMAL DOMINANT NONSYNDROMIC HEARING LOSS 4A; DFNA4A
Parent terms: is a autosomal dominant nonsyndromic deafness
